GO term: inosine kinase activity
Species: Escherichia coli K-12
Database: Gene Ontology annotations
Description: Catalysis of the reaction: ATP + inosine = ADP + IMP.
Identifier: GO:0008906
Parent terms: is a kinase activity; is a phosphotransferase activity, alcohol group as acceptor
Aspect: molecular function
Evidence codes: EXP inferred from experiment; IBA biological aspect of ancestor; IDA direct assay; IEA electronic annotation

Genes annotated directly (1):
- gsk (inosine/guanosine kinase): enables, EXP PMID:10879466; IDA PMID:7665468; IEA; IBA
